Relations of Homo sapiens UGT2B10 in curated interaction databases, through Pathway Commons

UGT2B10 interacts with MAPK14 (BioGRID) [PMID 21988832]; MYC (BioGRID) [PMID 35013218]; PRKD2 (BioGRID) [PMID 30652415]; UGT2B28 (BioGRID) [PMID 33961781].